# repressing transcription factor binding (GO:0070491)

Organism: Danio rerio
Source: FishEnrichr library GO Molecular Function 2018
Set type: genes annotated to a Gene Ontology molecular function

Genes (30):
mta3, noc2l, tle2c, mta1, tbx5a, pparda, pparaa, tle2b, tle3a, tcerg1a, pparab, tle3b, rbpjb, si:ch211-177d9, tle5, yy1a, mier3b, ppardb, mier3a, pparg, yy1b, mier2, chico, mta2, mier1b,
tcerg1b, prdm5, rbpja, mier1a, hdac9b
